Phenotype: oocyte microtubule cytoskeleton organization
Species: Danio rerio
Database: ZFIN single-gene phenotypes, by affected structure or process
Description: Formation and maintenance of a polarized microtubule array originating from a microtubule-organizing center (MTOC) in the oocyte. An example of this is found in Drosophila melanogaster.
Identifier: GO:0016325
Synonyms: oocyte microtubule cytoskeleton organisation
Parent terms: is a establishment or maintenance of microtubule cytoskeleton polarity; part of oocyte construction
Aspect: biological process

Genes whose perturbation gives this phenotype (1):
- birc5b (baculoviral IAP repeat containing 5b): (disrupted) birc5b<p1aiue> ZDB-PUB-130605-11
